Organism: Homo sapiens
Source: ChEA3 tissue library, retina
Content: genes co-expressed with the factor in samples of this tissue

Co-expressed genes (300):
PDZD8, NR3C2, COQ10B, IL6ST, SAMD8, DNAJB4, RNF6, SMARCA2, APLP2, IDH3A, RAB3GAP1, GOLGA4, TPMT, HSPA4L, FBXL17, IGIP, PGM2, LARP4, BAG4, MBNL2, CPEB4, APPL1, ATP6V1H, MYO6, RETREG1,
PCGF5, TOB1, ATF6, EFR3A, SYNM, TMPPE, SHOC2, ACSL3, SNTB2, SIK2, NKIRAS1, TSPYL1, ATP11B, FBXO34, USP32, RABGEF1, GCC2, PELI3, ATXN1, BNIP2, EMB, EXOC8, NTRK2, JAK2, MAP3K5,
SCG2, MEGF9, MFSD6, CYLD, PURB, HECTD1, THAP5, NRIP3, GLUD1, SELENOT, KTN1, ZDHHC2, HIVEP2, LRRK2, KCNH5, TPRG1L, PLEKHF2, CBX7, MOCS2, CAMK2D, TMTC3, UCHL5, VPS37A, RSRC1, GUCY1A1,
NUDT4, OXR1, ATP6V1C1, ZNF800, FGF12, AL513412.1, PTEN, PHAX, UFL1, LPGAT1, NDNF, GHITM, STXBP5, LNPEP, ACOX1, EEA1, RFK, LMTK2, ASPH, LIN7C, WASL, C6orf120, SPTBN1, FEM1C, IDE,
CCPG1, TUBA4A, STEAP2, FAM20B, AKAP11, PLEKHB2, FYCO1, PDHX, SLAIN2, KIAA0513, TRIP11, SEC22B, ME1, GOLGA3, ZBTB38, KLF9, JDP2, AQP4, JAG1, CCDC186, NXPH3, ABCD2, RFC1, TULP4, BCL2L2,
EGF, NPTN, FMN1, ARHGAP5, STRN3, RELL1, HIPK3, AC090094.1, DCUN1D1, ITPR2, BBS7, PDE6A, FAM3C, DNAJB14, DPP8, ACBD5, VWA8, GPN3, PPP3CC, ANKRD42, CDC40, CAB39, ARFIP1, CNST, SGTB,
BCL2L13, LMOD1, SLC6A6, INPP5A, PPTC7, FRMPD4, BHLHE41, ATP6V1A, CPEB3, GOLIM4, PRKAA2, SPHKAP, PDCD4, CLOCK, FBXL3, SETD3, NIPAL3, TRDN, KIF4B, EPS15, HOOK1, ARK2N, ARFGEF1, PPA1, G6PC2,
RGS9, NEBL, ARL8B, SUCLA2, FAM169A, ITSN2, SLC15A4, PDE8A, USH2A, MID2, DGKE, ANKRD12, LNPK, RAP1GDS1, PTER, HLF, RSPH3, SYDE2, PPP1CB, PRPH2, CACNB2, SLC12A5, FRMPD1, DYNC1I1, FBXW11,
SEC62, GPATCH11, PHLPP2, NDFIP2, EXOC6B, ENOPH1, BPNT2, C2orf69, FAM174A, TMF1, PPP1R3F, VCPIP1, CNGA1, FBXO33, COL4A3, EDNRB, RRM2B, XIAP, LRRC37A15P, AGPAT3, RAB18, TMEM132C, BCAP29, LRIF1, GABARAPL1,
GNB5, SLC60A1, KRT8P46, CDS1, NDUFS1, CREBRF, UBL3, ZNF805, DISC1, RP11-582E3.4, CSNK1A1, KLHL11, DENND4A, IFNAR1, LIFR, DMD, ENPP5, STX3, RANBP3L, GRK7, CLPB, SLC25A25, AMMECR1, MTM1, ATP6V1B2,
DDO, KCNV2, NSF, GABRA1, PRELID2, ABCA8, GABRG1, ARHGAP10, SLC4A7, RNF19A, GRIN2A, ARR3, HK1, GOT1, RP1L1, CDC50A, PARG, KCNA1, IMPG1, HCG4, HEG1, ADD1, GUCY2D, AMD1, MEF2C,
RIMS2, GRK1, LACTBL1, TMT1A, TENT4B, RAB33B, CDKL2, CP, GLUL, MEF2D, GUCA1A, SOWAHA, ELOVL4, SV2B, SLC24A4, TLCD5, RALGAPA1, GUCA1B, SNX18, GNAT2, NUDT4B, NUDT4P2, THAP10, LCN6, RO60

Transcription factor: PURA (purine rich element binding protein A)
